Organism: Homo sapiens
Source: ChEA3 tissue library, pancreas
Content: genes co-expressed with the factor in samples of this tissue

Co-expressed genes (300):
USF3, KMT2C, NIPBL, EP300, GATAD2B, ATXN7, SH3BP5, SETD2, SPEN, PHF21A, ZC3H6, INO80D, YLPM1, CHD2, KMT2E, RP11-274B21.1, TRIM33, ASH1L, RBM33, RBBP6, BPTF, ITSN2, PHC3, PHACTR4, SRRM1,
RFX7, TET2, NSRP1, HELZ, BRD10, SLC24A1, MARF1, KMT2A, NCOA1, ATXN2, NPM1P30, JMJD1C, RP11-1113L8.6, PRRC2C, CTD-2339M3.1, AAK1, ANKHD1, CNOT4, KAT6A, HIVEP1, RP11-332O19.2, POU2F1, REV3L, MBD5, SCAF4,
VPS13B, XRN1, TAC4, KANSL1, NUP214, LCOR, ARID2, EMSY, ETV6, MTRNR2L8, PCM1, PDS5B, PSMD8P1, SSH2, ANKRD17, ZNF292, PPIG, RP11-382B18.5, BCLAF3, DENND4A, DDX18P1, SOS1, LRCH3, RP11-640N20.5, PRR14L,
RSRC2, RLIMP1, BRD7P4, SOX5, WNK1, R3HDM1, RP11-927P21.12, EIF4ENIF1, HNRNPRP1, ASB15, MFSD1P1, NSD3, ROCK1, MASP2, OLA1P1, SPRED3, TPM3P1, CLIP1, KLF7, YY1AP1, RUNX1T1, TIGIT, AC069063.2, CEP68, PHF3,
RP11-393I2.2, RPL12P20, RP11-571F15.2, MXD1, RPRD2, OCLM, ERC1, NLRP11, LRRFIP1, WHAMM, SMG1, RP11-247I13.6, BTBD18, NPAT, ZNF326, NPIPB4, RBM25, RP11-82O19.2, MTND5P26, OGA, CIR1P2, ARID4A, AC004893.10, USP15, WAC,
MTND4P14, ANKRD12, KCTD9P5, UBN2, BACH2, COX6CP13, RP11-713H12.2, FOXN3, IKZF4, GPATCH8, USP48, NCBP3, ANKRD44, RP11-573M3.3, EEF1B2P7, AC023283.1, HSPBAP1, DAO, SIN3A, FCF1P4, MTND2P2, MTND5P2, RICTOR, MTCYBP3, MLLT10,
ZC3H12B, CLIP3, PBOV1, CTD-2370N5.3, USP3, PIAS1, MAPK6P3, TUT7, FKBP1AP2, YTHDC1, KAT6B, RP11-427P5.3, NCOA6, DNAJC19P5, GABRB2, RP1-130L23.1, AC004824.1, AC004824.2, ELK4, BRCC3P1, CD160, RP11-834C11.7, RSL24D1P8, RFKP1, RP11-30B1.1,
RP11-383J24.2, SIMC1, ALMS1, AC093642.5, CCAR1, RP11-328C8.2, FAM117B, MORF4L1P1, LINC01347, RP11-392A14.9, HIVEP2, AC008074.1, NFAT5, NUTM2HP, OR4A14P, RP11-340C20.3, RP3-453I5.2, SLTM, MTND1P11, SENP6, ZNF827, CCDC66, RP11-289A15.1, RP11-17P16.2, ATP9B,
MTND5P14, AC006133.3, SETD5, ZEB1, RPL36AP48, CNTRL, LATS1, PCLO, C1orf162, MTND4LP16, AL023875.1, BAZ2B, ZC3H13, ZNF552, AC009060.1, MTCO3P17, PXK, GPRIN3, KB-1907C4.2, BRD4, IQCN, BRWD3, MTRNR2L10, CBLL1, CRLF3,
AC007256.5, GIT2, RP11-359I18.1, NPIPB6, AC090154.1, ZNF462, SSX7, PTH2R, RP11-537I16.2, AC131056.6, RP11-927P21.6, ZNF746, VEZF1, UBE2Q2P1, SUMO2P8, RP11-449H3.3, CYP2F2P, RP11-1109M24.14, MTND6P5, TNRC6B, NIFKP8, RP11-12A20.11, BCOR, BRAF, ATAD2B,
DIAPH2, TCP11L2, FOXP1, REL, EIF4G3, C3orf49, CALM2P2, MTRNR2L6, RP11-759A9.2, ZNF782, RP11-334A14.2, HMGN1P2, SUPT20H, PRPF38B, NECTIN4-AS1, TAS2R15P, DMTF1, CTD-2560C21.1, MTCO3P2, FAM193A, CTC-421K24.1, CTD-2010I16.1, PHIP, SERBP1P3, IDI2,
PHF11, GPR18, ARID1B, LHFPL7, RP11-382A20.1, SLC2A3P1, GPATCH2L, CTD-2562G15.2, RP11-271K11.5, PROSER1, HMGB3P7, RAB7A, RPS29P24, MTRNR2L12, MTCO3P35, MTND4P10, RP11-548H18.2, CFP, MTCO2P11, GLI3, EFCAB5, LMOD2, RNF32, MTND4LP22, POU6F2

Transcription factor: PRDM2 (PR/SET domain 2)
